# hsa-miR-1278

Organism: Homo sapiens
Source: Enrichr library TargetScan microRNA 2017
Set type: predicted targets of a microRNA
Resource: http://www.targetscan.org/

Genes (1703):
NAP1L3, ZNF148, OAZ2, BTN2A1, IL17RD, BMP6, YOD1, ADPRH, POPDC1, ACADSB, NACC2, MPRIP, LTN1, PRDM10, RBM27, MAML3, SAMD8, TRIM40, NR3C1, MOSPD1, USP46, ZNG1E, TMEM63A, NES, C18orf63,
NIPAL2, SHISA9, BET1, ATP6V1C2, ETS1, KLF9, CASTOR3P, NIPAL3, GPR158, TLCD4, RUFY4, APOLD1, CAPNS1, RTKN2, TRIM36, PDLIM5, PHC3, USP53, RAB18, ZC3H6, CYREN, MIB1, PRKAB2, PCDH7, OR51E2,
FOXRED1, GPCPD1, TRIM58, ETNK1, MRPS27, NARS2, MN1, ARTN, MLLT6, POLR3F, WT1, TLL1, ITPR2, ZNF470, TAPT1, AGFG1, EXD1, MTFR1, METTL1, LMLN, GDF11, GFPT1, EPHA3, IAPP, ELMOD2,
UBR7, CNOT11, KLF3, PALLD, TSFM, BBX, MBNL3, MINDY2, SH3BGRL, ST8SIA3, MCPH1, ATP8A2, TMEM50B, TP53INP1, LGALSL, NAA38, SMAD2, CD28, FNDC3B, YTHDF2, TMEM167A, UBTD2, RPAP3, C11orf87, PERP,
SPRTN, CCNO, LHFPL1, DOCK10, ARG2, CEBPG, CDH23, ARID4B, C8orf34, ZHX2, SLC26A2, SEPHS1, NR2F2, PPM1B, DNAI1, PAFAH2, IST1, ELN, DBT, ANXA5, MYEF2, HRH4, FRMPD2, ARHGAP18, MYCL,
SCML4, MYLK, SS18L1, ECPAS, ARX, USP15, VPS53, FYB1, B4GALNT1, KIAA0408, YAP1, CADM2, RCHY1, FBXO44, MAP9, EIF1AX, JRK, FOXP1, SGCG, LCORL, NF1, CACNA1E, DNAJC15, TLE4, RUNX1T1,
WDR3, GMEB2, CDC42, IKZF2, TIMM23, IFT70A, SSR3, BEND6, ZMYM2, NALCN, PTGS2, ATXN1, MTMR3, RIT2, PRELID2, ATP1B1, PF4V1, HDX, SNX1, STYX, FMO3, COMMD9, CLOCK, CLYBL, SEC63,
ZNF587, WDFY2, HNRNPA2B1, EXOC6, NBPF15, KICS2, FAM110C, SRFBP1, CTSG, ZNF652, EXOSC1, STARD4, QKI, TMEM184C, POLM, MLANA, PPP1R15B, NDC1, PDIK1L, WWTR1, SEC22A, PCYT1B, NFIX, GABRA4, CHML,
NNT, C4orf46, MMGT1, CRPPA, CUL3, SLC17A2, ICOSLG, KIF5B, KIF11, STX11, ZNF417, RIMOC1, VASH2, SHE, ASB4, TRMT9B, DCP2, PTAFR, BCAS3, ALX1, TRIM52, INTS6, DPH3, PAFAH1B2, SPCS2,
DSE, PRIMA1, SEC23IP, CFHR5, TCF4, RNF32, GCC2, PARP9, BPY2, IFNK, SCYL3, POGLUT1, NRAS, GON4L, LEKR1, VAPA, MPEG1, WNT3A, EYA4, ZNF2, HSF5, HDDC3, AQP2, PAK6-AS1, SSX2IP,
KPNA1, CALD1, ZNF776, EFNA5, PSMA8, AKNA, E2F3, MYSM1, DENND10, DST, GTF2IRD1, USO1, ZDHHC20, NEK7, MUC20, USP25, WFDC5, PPP3CA, GAN, KCTD16, SMYD4, PARVA, RUNX1, ERCC6L2, PPP1R9A,
PIK3C2A, DIS3, KLF5, CSRNP3, CDC73, DNAH5, PRC1, POLI, FLRT2, KPNA4, NEUROD4, CYP24A1, IER5, PBX3, PTGFR, GINS3, ERLIN2, MBIP, TSLP, DSN1, ENPEP, UNC13C, CWF19L1, FKBP5, FUT1,
DUSP4, FXR1, TMEM40, RPP30, SLC7A11, KLHL14, CYB561D1, HP1BP3, ECT2L, SLC6A17, MCTS1, SLAIN2, IQGAP1, CBX5, MACROD2, LYST, GRN, LCOR, TCL1B, ATM, CHMP2B, SLC26A8, C1orf21, FBXO33, LIFR,
SH3GLB1, RTL10, ZNF264, DUXA, FAM76A, MTURN, CACFD1, NSD2, FLOT1, MPP7, FNIP1, ARRDC4, PPP1R3B, MTRFR, MID1, RAB11FIP1, MED22, FBN1, TIPARP, TTC21B, PLIN4, PCDH11X, DDX6, TGFB2, MSMO1,
MCL1, ZNF248, ARGFX, LBH, NPAT, FECH, TRAPPC6B, CCDC71L, FAM193A, ZNF565, STRN, POLR1F, TBL1XR1, ACVR2A, PAN2, TFPI, GLCCI1, FGF12, SANBR, TNFRSF10D, ZNF705A, CHMP5, SCRN1, ARL11, SLC44A5,
ZNF561, SNX18, PRKDC, ZNF493, RGPD8, UBE2K, CNOT6L, KCTD2, UBXN4, PANK1, EIF5B, SEPTIN8, RAPH1, C1QTNF9, PRRC2C, CHURC1, SAMD7, CCL18, ZFX, TM4SF18, PGAP1, ZDHHC13, C17orf100, TMEM123, NICN1,
OTUD3, CNKSR3, CNOT4, ADAMDEC1, PRKD3, RRP15, POGLUT3, MEX3C, PTGER3, ZNF84, LPIN2, ARF6, SH3PXD2A, ZNF92, CFHR3, SPATA6, UBN2, ATG2B, CGRRF1, BCL2L14, DFFA, MBL2, NEDD4L, DNAJC12, THAP6,
TNN, COX15, PROK2, HDAC5, ZNF286A, COX18, IRF6, TDRKH, KIAA0319, ARL2BP, MAP1LC3B, DHTKD1, GOLPH3, LRCH1, FGF23, CBLL1, SFMBT2, F2R, PLCXD3, MATN2, MROH9, ZNF681, HDAC8, ZNF710, TOP1MT,
PPIE, ERMP1, ARHGEF39, TRAK2, RLIM, FKTN, C11orf58, MAP3K13, ZNF644, FXN, ASAP1, LYPLA1, SPTB, STX6, NR5A2, SLC7A2, HNRNPA3, SLC2A2, NAALADL2, IRF4, ACE2, PCYT2, AAK1, DLD, TMEM26,
ZNF286B, GMNC, OLA1, THAP11, TBC1D12, SEC14L1, NR4A3, ZNF611, PALM2AKAP2, TMPRSS11BNL, MR1, CDK1, PURG, SPOCK1, TSPY2, MYRIP, RBM46, SYT14, NUDT21, SOCS4, MFSD6, PGR, HNRNPLL, ARHGAP42, ASCC3,
ZNF750, BTBD7, SIKE1, ESCO2, DDHD1, FNBP1L, NBPF11, RUFY3, IPO5, PABIR2, BAG5, RPS6KB1, NRP1, AP4S1, ZBTB33, CD59, RGPD4, ZNF512, IL10RB, METTL13, MLLT10, CXCL9, CABLES1, TNFSF15, LGALS8,
MAP3K1, PITPNM3, FAM133A, GTPBP1, TBC1D30, PDE2A, DUOX1, UFSP2, ETV1, ADGRE5, SRD5A2, GAPVD1, PAPOLG, TIGD6, FAM169A, AFF4, ITGB8, CDH18, C3orf70, FRMPD4, PEA15, UCHL1, NTS, ZXDC, PANK3,
IL1RN, NUDCD1, MMACHC, KBTBD3, CYB5R1, TNFAIP8, KIF23, UQCC6, NAV1, PABIR3, LBR, SLIRP-OT1, ZNF146, PPP1R3F, TIFA, GSR, PAAF1, MAPK9, THSD4, DCLRE1C, FUS, SUPT7L, SELENOI, GJB4, ABI2,
CEP41, MTF1, ZNF711, SV2B, GPHN, CYLD, SMIM43, GPATCH8, ULBP1, ZNF614, CHID1, ZC3HAV1, ARL5B, FHIP2A, CCDC178, ZKSCAN8, SSH2, ZNF17, PIK3R1, PITPNM2, LYSMD3, TNKS2, IP6K2, OLIG1, ONECUT1,
CCNE2, GLDN, ACTR2, DENND1B, ARID4A, EPHA7, RGPD6, WNT16, NKAIN4, GARIN6, IGDCC4, DCUN1D5, ZNF695, PROSER1, PRTG, IARS2, ENKUR, RPIA, KATNIP, PRND, TNKS, XIAP, KITLG, NEXMIF, MAGI3,
NRIP3, HS2ST1, ODR4, ZNF527, PDE8A, CASK, SLC2A12, IRF2, ERBIN, ZIM3, IL12RB2, PATJ, STK17A, CXCL6, POLR2K, SERTM1, NECAB1, UHMK1, FAM20A, CX3CL1, PIGH, CIRSR, PMPCB, CR1, TRIM35,
OSBPL3, ELF2, SLC25A6, ZNF275, ANGEL1, OPA3, KAT6A, PUS3, ATRX, HIPK2, UBXN7, CEP135, SLC4A4, ARHGEF6, TRAF7, VEGFD, SC5D, TP63, SLC30A4, MKRN2, PDZD9, THSD7A, FMNL3, TMEM164, HELZ,
TAOK1, RAB27A, DHDDS, CALHM1, SNAP29, PKNOX2, SUB1, BIVM, EIF5, GRID1, SETD7, ENSA, PABPC5, TM4SF1, CREBRF, CRISP1, CD163, TRIB2, ADAM12, XPR1, ST18, MAP3K7, KRABD5, RNF24, SNTB2,
CASQ2, TACC2, SHFL, TPK1, ZNF532, PPP2R5C, ZDHHC11, WDFY1, VWA8, AASDHPPT, HUS1, ELOVL7, ACAP2, RARA, PEAK1, TMEM236, SLC12A1, BCL11A, JADE1, APOF, PURB, KCNA6, CDK14, N4BP2L2, ATP11B,
TMEM185B, AGAP6, SYT9, VNN1, ENC1, CCNG1, QPCT, DGKB, SLC1A1, SENP5, PBOV1, NBPF14, MTDH, ZCCHC14, RNF144B, OTOGL, SAMTOR, UHRF1, DSG3, GPR179, ZNF449, SERTAD2, MSTN, PRPS2, TBL2,
SLC35B4, SLAMF8, ZC3H11A, SLC11A2, HYCC1, CRNN, PAQR8, NR2C2, UFM1, HM13, TMEM135, ARFIP1, CAV2, PCDH11Y, ACOX1, CLRN1, DCAF7, SUSD1, P3H2, TMEM106A, TRAM1L1, PTGER4, IGF1R, CASP10, GOLT1B,
COL4A4, WDR36, TNRC6B, DCLK3, YWHAQ, ADAMTS8, CYCSP5, PMP2, ZSCAN20, PHLDA1, CCP110, SYCP2, CCNB1, MRPS9, CCDC148, LDHAL6A, EPB41L5, CACNB1, RNF168, SLC41A2, PEX5L, IVNS1ABP, MAB21L3, ZNF554, ASB8,
CHMP3, NEK9, LRCH2, LYSET, RNF103-CHMP3, BCAP29, GRAMD2B, CLEC12B, ELK1, ZNF562, PHF23, GIMAP2, TMED5, BDNF, RNF39, DNM1L, UNKL, CTAGE1, PCF11, ENAH, MSR1, FAM199X, SSR1, STRADB, RIT1,
TMTC1, NGB, TTC9, NFIB, SERINC5, POLR2M, RAB33B, PHTF1, ATP6AP1, ADCYAP1, STARD9, H2BC18, SZT2, PCDHB3, TMEM132E-DT, STN1, CISD2, EIF4G3, WASL, GMPR2, NDUFA11, HTR2C, IKZF4, PDP1, FBXO41,
DKK3, SLC5A7, GPR37, RAB14, UNC5C, FAM8A1, PRICKLE4, NUP43, RSBN1, CHRDL1, MCM4, SCAMP1, AKTIP, SNRPD3, CCND3, KLHL9, TIGAR, RGS2, FAM120AOS, CDC42EP4, SESTD1, ECI2, RUNX2, CRTAP, HOXA5,
KBTBD12, EYA1, ZNF778, PLEKHG2, HAPLN4, MEX3A, RRP1B, KCNA1, SCG3, DCPH1, MDGA1, ASXL1, TRIM54, GNA13, CIPC, ADGRG6, KPNA6, TC2N, SASH1, FN1, ZNG1A, NIFK, CXADR, CD164, DNMT1,
TSPAN12, ERCC4, MRAS, PUS10, DNAL4, PHF6, DIP2B, CMPK1, TRPS1, FLI1, NSF, RPS6KA5, LRRC8B, TRIM13, SLC30A5, ABCA5, EDIL3, RBM8A, DYRK1A, VGLL1, WHAMM, TMEM213, CENPP, TMEM39A, CDADC1,
LRRTM3, TRIQK, PCSK5, CADM1, GPR83, MRPL4, CLCN5, APLP2, SREK1, ERBB4, TRIM74, ANO5, SAMD12, ACAT1, CAPN6, RGPD5, SLC25A53, LYPD5, PBX1, PIGX, CTSV, HLTF, FBXL20, AKAP5, ATP9A,
RBSN, C2CD3, MYH10, SYNM, GEM, C20orf203, RGS7BP, ZNF280D, EYS, SPSB4, TEAD1, TAF2, KTI12, SLC36A1, VCPIP1, HOXB13, OSGIN2, GPR137B, RBMXL2, PPARA, PRRC2B, SLC71A1, IKZF1, CNST, TP53INP2,
CAV3, HSF2, LIMS1, LSM14A, POU6F1, PAX6, KLHL21, RUFY2, LHX5, MKI67, GNAO1, HERPUD2, XRN2, SOX12, NCAM1, TMEM106B, ZNF45, UGT2B4, KIAA1549, PTAR1, BCL10, ZNF569, ARRB1, TENT4B, INPP4B,
PON1, CCDC14, MED6, SRSF12, RMND5A, SEL1L, RPE, STPG4, BNC2, GULP1, TRIM6, PPP1R3C, IQCJ-SCHIP1, DOCK8-AS1, USP6NL, ARL13B, LRTM2, FOXO1, EPHA4, RMDN3, GRIN2A, SYT4, RCE1, TRAM2, NETO1,
FCRL1, TFDP2, PCDH20, CXCL14, BICD2, ZNG1C, TPP2, TFG, TP53RK, ATG9A, ETV6, MESD, TRIM24, JMY, PAGR1, APH1A, WWP2, PM20D2, RAB21, GTF2F2, ZNF654, NUTM2G, PTBP3, CCDC50, GOLM2,
SLC6A15, ACOT13, THG1L, USP38, ALG9, CXCL10, ZNF143, ZNG1F, DDX52, SF3B3, TTC13, ZNF292, DPH6, GTF2A2, ZNF385B, MAPK1, RUNDC3B, POMT2, GDAP2, MTUS2, ORC2, CANT1, PARD6B, FEM1C, CLCN4,
HHIP, RAB2A, RIMBP2, SPTLC1, AGAP9, MYOM3, PRPF38B, WDR27, COL21A1, RABIF, FUT9, ZNF106, APPBP2, KRTAP24-1, RIC3, NDUFB6, TGDS, SPICE1, SCAI, MPP3, PLXDC2, TMX3, PAPPA, SPATA2, RAD51B,
LGSN, BTBD9, GPR22, TMEM260, BEND3, ASAH1, EIF4E, LANCL2, DUOX2, CCNY, AKAP13, HEG1, LRP2, A1CF, PAG1, TANC2, CNTN4, DCUN1D2, GFPT2, RAB3B, FGD4, WDR33, KRI1, ZFTA, VGLL3,
TBC1D4, JPH1, ZNF672, NKX3-1, SMARCD1, N4BP1, SEMA3C, AGPS, DNAJC19, GOPC, TMEM185A, DCANP1, RPTN, BDP1, CLDND1, PLEKHA1, TCF24, KLF12, RICTOR, PRKG2, VPS13C, RND2, RNASE4, MT1B, CMC4,
ZNF512B, IL18BP, CEP68, GCOM1, TMEM25, OTUD5, BMPR1B, GPR155, MAU2, GADL1, ZNF704, SCUBE2, NFAT5, CERT1, MRS2, FBXL3, KHDRBS1, FAM216B, KHNYN, CCDC141, CCDC15, CEP95, TMEM201, UMPS, GRIPAP1,
CDC50A, IGFBP5, GZF1, OTULIN, TTC3, C2orf68, MGRN1, RABEP1, SLC24A1, MXRA7, SCARF1, ESR1, RBM4, GBP2, NCOA7, PRKCI, WNT5A, HCN4, KLF11, HEBP2, TYW5, NCMAP, NAA30, PTPN21, AGAP11,
DIO2, MTCL3, N4BP2, BCCIP, KCNH7, CSRNP2, IREB2, ANKS1B, SYNRG, FRG2C, SPAST, KCNJ3, KRTAP5-8, LINC01600, PIP4K2B, ACVR2B, EGF, NANP, ISY1-RAB43, BAZ1A, PPIA, AFG2A, AP5M1, SOX6, CNR1,
TSPY3, USH2A, BRWD3, NUDT12, SLITRK2, MYT1L, OSBPL6, RBM22, BRWD1, MED12L, RFC1, PLA2R1, TOR1AIP2, TCP11L2, GFRA1, APOBEC3G, FGFR1OP2, VIRMA, OR9Q1, BMF, TFCP2L1, SLC38A1, KDM5A, MRPL19, ANKRD28,
NPAP1, RNLS, SP3, ARHGAP26, RNF14, SAR1B, PGM2L1, SORL1, SLC33A1, TMEM263, BORCS7, FMN1, SLC35A5, LRRK2, ADCY1, MS4A4A, OR51E1, USP13, ZNF260, PCDH17, TSEN34, RCAN2, KDM7A, BKGD, LYRM2,
CCDC34, KLHL4, PTPN14, ACVR1C, MED21, PDE4B, DCAF12L1, GAB1, KCNN4, ALG2, PRKACB, GTF3C3, ZNF236, SERAC1, MACIR, TSN, AMER1, FUT4, TMEM64, NUP50, KCNK10, ZBTB34, SIM1, TMT1A, SLC39A9,
TOR1AIP1, TSPY4, RBM12B, PSMD9, LAMC1, INSR, MATCAP2, CDK6, PPAT, CCNG2, EEF1A1, MYO5B, CYP20A1, SMG1, JADE3, MTAP, MBNL1, DNM3, CEP44, STEAP3, SP4, POLR1B, TENM1, ASB5, KLB,
TM2D2, DCHS1, FARP1, ZNF780B, TRIM66, SMG5, HMGB3, RBPJL, PHF20L1, ZNF445, MTUS1, ZNF510, MSX2, ZDBF2, BRIP1, LYRM7, SH3RF3, SCUBE3, PUS7, CYB5D2, CCNT2, STK38, PHF12, NCEH1, LIX1,
DISC1, PAX8, DDIT4, CACNB4, AEN, TXLNG, AMOT, SNAPC1, WDHD1, QSER1, KSR2, APOOL, BORA, ADCY2, RC3H1, NEBL, RPL10L, ZNF112, CA12, ZNF37A, ZP4, GBP6, CRLS1, SCHIP1, CPM,
ENTPD7, STC2, PXK, HLF, CBFB, KRAS, BLK, STX2, CBX7, BPY2B, NXPH3, GUCY1A1, TRPA1, IL1RAP, TMEM252, FLYWCH1, TBC1D25, SEMA6D, C1GALT1, MTRR, UFC1, BMPR1A, PRKCA, ACSS2, MACF1,
MDM2, CLDN12, PTP4A2, HOXC9, DPY19L3, CREB1, STATH, SEC22C, RAP2B, SIN3A, NUDT16, HSPB8, RBMXL1, CHRNE, ZNF41, SERBP1, TIA1, NR3C2, PI15, RASGRP1, PARP8, DNAJC6, BCAP31, TAF5, KCMF1,
FOXO3, KSR1, GNL1, DEUP1, AGAP5, SERPINB5, ANKRD44, SLC35F2, PLAGL2, C5orf63, SLC5A3, SEMA3E, ZMYM5, PPM1A, IFNGR1, TMEM170B, NUDT15, RFX7, NMNAT3, PRRC1, KIF20B, G3BP2, PTPN1, ROBO1, RORA,
SPATS2L, XK, USP35, RAB36, PSMB5, NGRN, ZFYVE16, NDUFAF4, ATXN3, ZBTB43, DRC11, PWWP3B, CDKN2B, ZNF641, PPFIA4, SIAE, TRDMT1, SAR1A, IPO9, MAP3K21, TRAF3, SASS6, UQCR11, ANKRD29, FAM241A,
SSPN, PRR3, TSR1, NRXN1, KLHL28, MOSMO, TRIM73, OXCT1, ICOS, ENPP4, TPM3, RGPD3, TRNT1, THAP1, MMP19, KCTD20, PDE4D, AKAP6, RILPL1, PWWP2A, RAB43, ERI1, OPHN1, POLL, HS6ST3,
EML6, ATXN1L, SKA2, NTRK2, ZNHIT6, C17orf58, ACAT2, SPTBN1, SYDE2, PPFIA2, HEMK1, FAM120A, JAK1, ZNF230, DNHD1, HNRNPF, ZDHHC18, VPS35, SMARCA4, TCF12, EEF2K, BRMS1L, SCN3A, ANP32E, SGTB,
C10orf88, RTN1, VAPB, CHORDC1, DCBLD2, HNRNPK, KCNS2, TXNDC16, PAPOLA, RAP1GAP2, CNPY4, YY2, GALNT10, GABRB2, SMAD5, BPY2C, SCAMP5, UBXN2A, PGM3, YWHAZ, HSD17B6, GOLGB1, TMEM200A, TSPAN15, TMCO1,
TMEM154, PASD1, CTSB, TSTD2, ITGA4, TMEM87B, UTP23, CASP2, SMU1, VAMP1, FOXJ3, CTSS, GNPTAB, TFEC, LGI2, TBC1D15, MRPL9, AP3M1, ANKRD34A, PRKCE, RAI1, ZFHX3, HOXD10, SUFU, MET,
RAB22A, TLR6, CBLN2, TSR2, CACUL1, CYP26B1, GXYLT1, GLYATL3, MYOZ3, DEFB132, STEAP2, RASGRP3, ADIPOR1, NHLRC1, PLEKHG4B, CCDC88A, MAP4, STXBP5L, CREBZF, PELI1, RPE65, TOMM70, GNS, MGAT4A, VHL,
EFCAB14, IL11, UBL3, ACY1, VGLL4, SPIN4, MATCAP1, HSP90AA1, AHRR, FOXN3, YAF2, NAB1, MBTPS2, DNAJB14, MTPN, POFUT3, GRIA2, GIMAP1, RNPS1, TMEM215, KLHL13, NEFM, TENT4A, B4GALT6, HAUS6,
ZCCHC8, RDH11, ZNF492, TRAF6, GRSF1, SMC2, MAVS, TRMT5, IFI44L, TSPY1, GABRA1, RTF1, SLC25A4, P3H1, ZNF865, RASSF2, CHD6, ZNF862, ZNF823, TET3, SYNPO2, LAMP2, TRAPPC8, SYT2, ZNF619,
THAP10, HOMER1, IRS1, FRAS1, TRIM33, C8orf33, TRIM23, CSF1, ANKRD12, AGAP4, FMNL2, AGPAT4, MEF2A, DPY19L4, TIMM8A, ZBTB10, FRG2, SAMD9, OSMR, TMEM128, SLC24A2, TMEM18, ADGRD1, ZNF678, ABCF2,
NFYB, MRPL11, ANKFY1, KCNE5, TENT5D, SRPK2, BTN2A2, PPARGC1B, ZBED8, IL22, SNX30, ZDHHC2, LMO3, CNTD1, SCYL2, KLHL2, NFASC, SARAF, XPO4, RANBP9, CNOT7, ACER3, CFLAR, ATRNL1, AKAIN1,
GEN1, DCAF17, PAX3
